GO term: phosphate ion uniporter activity
Species: Mus musculus
Database: Gene Ontology annotations
Description: Catalysis of the active transport of a phosphate ion across a membrane by a mechanism involving conformational change, where energy for active transport is derived from membrane potential if the solute is charged.
Identifier: GO:0140787
Parent terms: is a phosphate transmembrane transporter activity; is a membrane potential driven uniporter activity
Aspect: molecular function
Evidence codes: IDA direct assay; IEA electronic annotation; ISO sequence orthology; ISS sequence or structural similarity

Genes annotated directly (2):
- Slc17a7 (solute carrier family 17 (sodium-dependent inorganic phosphate cotransporter), member 7): enables, IDA PMID:29642010; ISO
- Ucp2 (uncoupling protein 2 (mitochondrial, proton carrier)): enables, ISS; IEA; ISO
